microRNA set: nuclear receptor corepressor activity (GO:0140536)
Species: Homo sapiens
Database: miEAA, GO Annotations indirect mature

microRNAs (62):
hsa-miR-103a-3p, hsa-miR-10a-3p, hsa-miR-15a-5p, hsa-miR-15b-5p, hsa-miR-16-5p, hsa-miR-187-5p, hsa-miR-193a-5p, hsa-miR-195-5p, hsa-miR-214-3p, hsa-miR-221-3p, hsa-miR-222-3p, hsa-miR-296-3p, hsa-miR-302b-5p, hsa-miR-302c-5p, hsa-miR-302d-5p, hsa-miR-3143, hsa-miR-3162-3p, hsa-miR-3202, hsa-miR-320a-3p, hsa-miR-338-5p, hsa-miR-3529-3p, hsa-miR-3619-5p, hsa-miR-3960, hsa-miR-424-5p, hsa-miR-4287,
hsa-miR-433-3p, hsa-miR-4436b-3p, hsa-miR-4467, hsa-miR-4469, hsa-miR-4476, hsa-miR-4524a-5p, hsa-miR-4524b-5p, hsa-miR-4632-5p, hsa-miR-4685-3p, hsa-miR-4713-5p, hsa-miR-4760-3p, hsa-miR-497-5p, hsa-miR-503-5p, hsa-miR-548v, hsa-miR-6165, hsa-miR-628-5p, hsa-miR-629-3p, hsa-miR-646, hsa-miR-664b-5p, hsa-miR-6735-5p, hsa-miR-6814-5p, hsa-miR-6820-5p, hsa-miR-6838-5p, hsa-miR-6867-3p, hsa-miR-6876-5p,
hsa-miR-6879-5p, hsa-miR-711, hsa-miR-7113-3p, hsa-miR-7154-5p, hsa-miR-761, hsa-miR-7843-5p, hsa-miR-8060, hsa-miR-8072, hsa-miR-8075, hsa-miR-873-5p, hsa-miR-885-3p, hsa-miR-98-5p
